Compounds and their targets, Probes & Drugs
Organism: Homo sapiens

PD167771: CHUDEA4_4460 (covalent)
PD167772: CHUDEA4_4460 (covalent)
PD167773: CHUDEA4_4460 (covalent)
PD167774: CHUDEA4_4460 (covalent)
PD167776: CHUDEA4_4460 (covalent)
PD082311: CHUK (biochemical pActivity 5.09); IKBKB (biochemical pActivity 7.48)
PD081229: CHUK (biochemical pActivity 5.46); IKBKB (biochemical pActivity 8.22)
PD084807: CHUK (biochemical pActivity 5.96); IKBKB (biochemical pActivity 7.82)
PD082375: CHUK (biochemical pActivity 6.0); IKBKB (biochemical pActivity 7.4)
PD084585: CHUK (biochemical pActivity 6.0); IKBKB (biochemical pActivity 7.47)
PD083656: CHUK (biochemical pActivity 6.0); IKBKB (biochemical pActivity 8.3)
PD081841: CHUK (biochemical pActivity 6.08); IKBKB (biochemical pActivity 7.82)
PD083068: CHUK (biochemical pActivity 6.17); IKBKB (biochemical pActivity 8.1)
PD083422: CHUK (biochemical pActivity 6.37); IKBKB (biochemical pActivity 8.05)
PD084240: CHUK (biochemical pActivity 6.38); IKBKB (biochemical pActivity 7.64)
PD084894: CHUK (biochemical pActivity 6.38); IKBKB (biochemical pActivity 7.72)
PD083427: CHUK (biochemical pActivity 6.5); IKBKB (biochemical pActivity 7.7)
ACHP: CHUK (biochemical pActivity 6.6); IKBKB (biochemical pActivity 8.07)
PD082468: CHUK (biochemical pActivity 6.77); IKBKB (biochemical pActivity 8.52)
su-909: CHUK (biochemical pActivity 7.1; cellular pActivity 5.24); IKBKB (cellular pActivity 6.0)
PD084348: CHUK (biochemical pActivity 7.37); IKBKB (biochemical pActivity 6.56)
NF-κB-IN-1: CHUK (cellular pActivity 5.55); IKBKB (cellular pActivity 5.55); IKBKG (cellular pActivity 5.55)
PD243261: CHUK (cellular pActivity 5.7)
PD129579: CHUK (cellular pActivity 6.22)
PD129580: CHUK (cellular pActivity 6.22)
compound 47 [PMID: 28737909]: CHUK (inhibitor; biochemical pActivity 6.19; cellular pActivity 4.86); IKBKB (inhibitor; biochemical pActivity 5.64; cellular pActivity 5.64)
PD195473: CIA_00399 (inhibitor; covalent)
PD195476: CIA_00399 (inhibitor; covalent)
PD195526: CIF (inhibitor; covalent)
(R)-styrene oxide: CIF (substrate; covalent)
PD193089: CIF (substrate; covalent)
PD193091: CIF (substrate; covalent)
PD193092: CIF (substrate; covalent)
PD193094: CIF (substrate; covalent)
PD193095: CIF (substrate; covalent)
PD193096: CIF (substrate; covalent)
PD193097: CIF (substrate; covalent)
PD193098: CIF (substrate; covalent)
PD193101: CIF (substrate; covalent)
PD193348: CIF (substrate; covalent)
